Organism: Homo sapiens
Source: RegNetwork

Targets (5):
SYNCRIP PABPC1 HNRNPD STT3A PCSK7

Regulator: CSDE1 (cold shock domain containing E1)
